Gene set: MYCL
Organism: Homo sapiens
Source: Harmonizome dataset MSigDB Cancer Gene Co-expression Modules
Set type: co-expressed gene
Association: gene-gene associations by co-expression of genes across collections of microarray samples
Measurement: gene expression by microarray or RNA-seq
v-myc avian myelocytomatosis viral oncogene lung carcinoma derived homolog.  (NCBI Entrez Gene Database, 4610)
Link: http://www.broadinstitute.org/gsea/msigdb/cards/GCM_MYCL1

Genes (25):
- ADCYAP1 (adenylate cyclase activating polypeptide 1)
- APOC3 (apolipoprotein C3)
- AQP7 (aquaporin 7)
- ASMT (acetylserotonin O-methyltransferase)
- AVPR1B (arginine vasopressin receptor 1B)
- BCAT2 (branched chain amino acid transaminase 2)
- BNIP1 (BCL2 interacting protein 1)
- CCL2 (C-C motif chemokine ligand 2)
- DRG2 (developmentally regulated GTP binding protein 2)
- EBI3 (Epstein-Barr virus induced 3)
- FUT2 (fucosyltransferase 2 (H blood group))
- GRM4 (glutamate metabotropic receptor 4)
- HMGA2 (high mobility group AT-hook 2)
- HMGXB3 (HMG-box containing 3)
- IKBKE (inhibitor of nuclear factor kappa B kinase subunit epsilon)
- IRF5 (interferon regulatory factor 5)
- KRT35 (keratin 35)
- KRT83 (keratin 83)
- MPP2 (MAGUK p55 scaffold protein 2)
- MVK (mevalonate kinase)
- MYCL (MYCL proto-oncogene, bHLH transcription factor)
- NDUFA1 (NADH:ubiquinone oxidoreductase subunit A1)
- TMEM106A (transmembrane protein 106A)
- UROD (uroporphyrinogen decarboxylase)
- ZNF8 (zinc finger protein 8)
